Experiment (factor, cell type, genome): USF2 CH12LX MM9
Species: Mus musculus (genes given as human orthologs)
Database: ChEA3, ENCODE ChIP-seq library
Content: genes bound by the factor in one ENCODE ChIP-seq experiment

Putative targets (1721):
DGAT1 SNORD57 YTHDF1 CTSH H4C3 RAP1GAP ST3GAL5 EGR2 OCEL1 MCM7 MTSS2 LGALS8 TRPM7 ATP6V0C WWP2 PNISR AP2M1 HMGN2 PPP1R3B HNRNPD ABCA1 MIEF2 CLNS1A MRPS34 BLOC1S1
HOXC13 ACTB COQ10B SGPP1 SDAD1 MCCC2 SEPTIN3 GDPGP1 KLF10 ST13 RAD9A ARL3 REV1 COPS7A GPR55 NFKBIB ESR2 LGALS3BP HSBP1 CLN3 DVL2 SLC68A1 ZBTB24 DNAJC16 POLA2
QDPR SHMT1 DCUN1D2 RABGGTB ILF3 SIRT1 POP1 SRSF3 DBI AP3D1 CYTH3 AMDHD2 NDUFV3 RNU12 THRAP3 SLC25A14 COX4I1 JTB MT1A CERCAM LENG1 SLC66A1 CIAO1 AARS1 LNPK
UBXN1 PLEKHH3 DHX40 PRELID1 FNIP1 ATOSA RNASEH2B SLC39A11 CRY1 DEPDC1 DDX39B ATG14 COPRS CRELD1 CRB1 DTX3 MTMR6 BLOC1S3 GPR18 AP5Z1 FLT3 CMIP ERCC1 ATP5F1A MYD88
EXOSC1 LMNA SGSH SRFBP1 PAK1IP1 TSC22D4 BNIP1 ZXDC POLR3A GTF2A1 TFAM DDT DERA BPNT1 DPM2 EIF4A1 PRCP URGCP MAPDA ABHD11 TNFAIP3 GGNBP1 PARD6A MEX3D FUNDC2
BAX UVSSA SLC19A3 BCAS3 LRCH4 SLC9B2 KAT7 DYM CGN TWNK DENND6A OGFOD2 MAP3K9 DDX50 H2BC21 PRDX6 ECI1 HMGB2 MRPS18A PLD3 IFRD1 ABHD10 BLNK ANXA6 TSR3
HACD3 NOL8 SGTB COMTD1 USP4 PPFIBP2 SC5D KIDINS220 QTGAL WBP2 ART5 RRN3 PIAS4 RALBP1 COA3 CEP192 RASAL3 DEPDC7 ASPSCR1 FKBP5 CDK4 CBARP CARD14 CDAN1 RETSAT
RMI1 MRPL27 TADA1 MRPL1 DNAAF1 ITPA DOCK4 SLC26A2 PSMB1 MAFF SLC20A1 DERL2 TMEM11 HSD17B7 CNOT1 LMNB1 CCDC43 C1QBP ENOX2 DLEU2 WDR19 ABCF1 SLC9D1 SIAH2 GABARAP
MBD5 EBI3 SLC12A9 RPL13A NANP CDC25A SLC16A13 SPRED3 CTNNA3 TMEM186 IL15 ABHD6 DIS3L2 SUMF1 RAB3IL1 TMEM9 CATSPERD TTC13 RABEP1 VARS1 CHIC2 PMM2 USF2 PKN2 NOP16
CCAR1 TNFSF8 PFDN1 TELO2 FAM168B NXF1 LAPTM4A NUCLEOLIN NRROS ATP6V0E1 PITRM1 PI4KA LST1 PRXL2A COMMD3 TRIM46 TOP1 TIMM9 SORD SNORA65 CSNK1G2 CEACAM1 DNPH1 MSI2 LRRC39
MTO1 MLPH SNORD65 PREPL MCM8 PDCD2L RSU1 N4BP2L1 MRPS12 GYG1 MIRLET7I CCNE2 PYROXD1 LMTK2 TPPP SLC38A9 MGA SGO1 EME1 METAP1D ADAR SIN3B CCDC91 HMG20A COLGALT1
AKAP11 FANCA LMBRD1 ZBTB22 IFT140 RCN2 RAB3GAP2 ATP6V1A FANCB PRRG4 HOXA1 GOLGA3 PSENEN NOLC1 SNX8 TAF6L POLR1HASP CCDC85B LIG3 BPTF WEE1 CCDC22 GLYR1 PXT1 CCNK
XRRA1 DDX55 CAMKMT HSPBAP1 RPL12 SENP8 CEP63 AMMECR1L ERAP1 SLC33A1 PNO1 DTD1 PIP4P1 RAB11FIP1 DNAJB14 EEF2K DTYMK POLR1H STX6 SLC35A5 COPZ1 SIRT2 PDXK EME2 IKBKB
DCTN4 AUH MLLT1 PIM2 SDE2 SPART CUTA KLHL28 TOP1MT TLE6 HTRA2 SOCS2 PTTG1 E2F1 DEPDC1B NFKBIA IP6K3 MAFB RGMB MUL1 KRTCAP2 COMMD4 TMEM126B PDCD6IP AVPI1
TRMT61A PIGN CHPF2 GEM RAD50 BNIP3L SLC37A3 PLA2G12A LRATD2 PHF20L1 UBFD1 PDCD2 PLBD2 GET4 ANKRD55 FEN1 RPS28 FARP2 MXD4 EAF2 JMJD6 TRAPPC9 TASP1 ARHGAP1 LEPROTL1
MORC3 TOGARAM1 IRF9 SFXN2 HNRNPDL ARMC9 DIDO1 ARL2 IRGC GDPD1 GPATCH11 SLC35B3 SBNO1 CRTC2 CHEK2 TESK2 LGALS9 ZNF292 ARHGAP15 FIG4 ATF7 ARMCX6 CXXC1 COQ8B GCAT
TRAPPC2L DCAF10 AKT1S1 LAMTOR1 TBCEL NDEL1 PMF1 STXBP2 RBM19 BATF KDM6A METTL27 ZMYM6 ORC6 PDCL VPS50 SEC61A2 CNOT4 FLNA PPP1R21 BTBD8 SLC25A36 PLEKHA4 MTCH2 GPSM2
GGCT QTRT1 GLRX5 SELENOK ATIC SLC16A1 PPIL4 CCDC86 SNRPA RNF19B SLC39A14 HACL2 LATS2 BLM SLC17A9 RIDA DCAF7 RRAGB ATP6V0D1 VMA21 STARD13 BYSL NCBP2 GNPTG IPO7
ERAL1 TEF GOLGB1 CLUH PPP1R15A VPS8 POC1A PFAS TTC3 CIB1 B3GALT4 POLR3H CD68 XPNPEP3 NAT10 SCFD2 SNX32 VPS26C NNT LRPPRC KBTBD7 PIP4K2C TBK1 TRMT10A MAML3
ABHD14B SCLY RALB SNN CDIP1 IPO4 CENPU RNLS SLC35H1 SNRNP35 DNAJB1 HPS3 MPZL1 NUP214 SIRAL1 SNORD47 CALU MMAB MTRR TRIM37 PPHLN1 QSOX2 SYNRG WBP1 PATL1
ETFDH ATP7A AP1AR NUDCD3 GIGYF2 CCDC126 UBE4B CAPN10 PKN1 GALK1 PRDX5 BST2 HEXA PIP5K1A TBC1D5 BIRC6 ATAT1 GMFB ARV1 ZSWIM4 POLR3B TOR4A SLC5A6 MCM2 CRYL1
MIR484 RSPRY1 IMP4 DCUN1D4 TAPBP PSME3 ACD MTFP1 LRRC40 DNAJC13 HOXC6 MICU1 B3GNT9 RPL30 INTS6L MFSD1 HSF2 DMAC2 NLN TXN2 POLR3D ERCC8 MAP2K1 TSLIG1 GPR34
PRDX1 AVL9 RASAL1 MBOAT7 MIF4GD RNF185 EHMT2 SFMBT1 TMEM97 PLIN2 DBF4 PARP1 AFAP1 RFC1 TIPE1 SGTA ACAA2 PSAP TPST2 FBXL2 DCPS SNORA64 TTC27 STX8 UTP20
MOSPD2 BCKDHA MRPL2 ABCB6 IDUA DAZAP2 CANX LCMT1 MRPL36 ADSL NOL11 OSGEP CCNG2 KLC2 KHDRBS1 DUSP1 HSPD1 CHCHD1 GPD1L SLC35F6 TOPORS UBXN4 NOP2 KCTD7 MED8
TSC1 TUG1 ATP6V0B DPP7 GPX1 SRP68 ABHD14A KIF20B NARF HNRNPM SCAND1 CSDE1 MAPK3 PTGS2 DDIT3 TIMM10 SPCS2 RPPH1 CBX6 BCAS2 LHFPL7 SERINC1 LIN54 SASH3 KAT5
LIN52 TMEM218 MTHFD1 LRRC8A SMCR8 CHST14 GNPAT HOOK2 MCTS2 PRXL2C CFL2 NUP188 ARPC5 CDCA2 ETV1 UQCC2 FLVCR2 RCL1 LACTB2 NOP56 SLC25A42 HOXC10 PEPD TSLIG3C THOC1
PPP1R8 ANKHD1 ATP6V0A2 RNASEK SLC25A32 SYPL2 KAT14 LMF1 TRMT6 ADPRS U2SURP ENO2 TSC2 ASS1 HDAC5 REPIN1 SLC12A7 BHLHE40 SCAMP3 HPS1 THOC6 MOB1B CLCN7 ATG5 RPUSD2
TBC1D17 PMAIP1 NIBAN1 YBX2 SPOP PES1 VMA22 UTY MZB1 TRIM14 ARL5B RAD23A RPLP2 PIGR ZRSR2 ELOVL5 EEF2 PPP2R5C IFI35 AUP1 TGIF1 POLR2G ADAM3A TMEM109 LEMD2
FBXO7 CLPP SURF1 IRGM RANBP2 H1-1 SLC2A1 CACNB1 DNAJC27 RRP36 NAGLU RAI14 ATP6AP2 USP16 TMED2 GIPC1 CHAF1B NAPA ATXN3 PCCB SCAI THUMPD3 ATG10 DESI2 TOM1
SLC38A7 MANF JAK3 TBCCD1 FAM193A MBD2 POGLUT1 DOK3 PYCR3 GTF2H5 HMGN3 LRRC8D PCM1 PPP2R5D ORAI3 SSR1 SNORD45B DIP2B WIPF2 ARHGAP26 RNF146 PHF20 RAB24 RLIM ASXL2
SPNS1 PSMG4 CIRSR CNDP2 AATF SZT2 DHX33 NR6A1 ZMYND12 ZHX2 HTATSF1 PRELID2 MITF NABP1 TSSC4 CALHM2 KLF11 IFT88 EML4 NLE1 MAPK14 MKNK1 ITGB2 CLK2 RAB20
TIMM44 CNPPD1 LANCL1 OSBPL2 ANKLE1 MFF HES6 LTV1 AKIP1 KIFC1 EPG5 MS4A1 BTLA SMARCD2 IDH3A PRRC2C SCO2 PPCDC EIF3D CTSA NBR1 MTX3 DTNBP1 SNX11 SNAPC5
CUL5 NR2C2AP AFG2A ZCCHC7 PRPF39 CHM POLR2J MGAT5 GPR137C TBC1D15 RHNO1 TRAPPC6A EXOSC2 MYBBP1A FAM171B KLF6 HSPE1 LANCL2 RPA1 SNRPB CD9 TOP3A THAP6 SMYD4 HYI
NRDC SUZ12 RBM48 SERF2 CLCC1 TXNDC5 CRTC3 IPO13 TRMT1 RPL23A SLC36A1 SYNGR4 CEP41 EYA3 PYCR2 SNORD34 DLG1 EEIG2 DGUOK RPL23 FUCA2 INTS10 CNBD2 VCAM1 CTSB
HAGH FSHR PSMB10 PRR5 MSH2 JPH1 MCOLN1 HSH2D DNAAF19 KLHL18 MRFAP1 ANKRD39 HCFC2 EARS2 CEP164 CUL2 COX5A CCDC167 TCEAL1 MLX UBE2T GAA LIN28B AGTRAP RSAD1
SNAP29 LAP3 ZFP1 COMMD9 SELENOW ARL15 NMNAT3 LAPTM4B ACTR6 LRWD1 SLF2 TXLNG SLC39A8 SCAPER TEN1 HELQ VEGFA PRXL2B MFHAS1 PRDX4 BACH1 BCL6 NME2 TBC1D24 SEC24C
ELMOD3 OTUD1 TSLIG3A FASTKD3 CREBRF TAF8 TMEM86A GNAS-AS1 GATM IMPDH2 GRHPR RCAN3 POLR3C CDC5L GPATCH3 LONRF1 TSEN54 PPCS NPTN SNORD100 SERP1 RBM3 TTC12 UBA6 TCERG1
DHRS11 EIF3F SLC38A1 WDFY4 SURF2 BRF2 DOHH DYNLT5 UROS TM9SF4 NHP2 TCN2 ELK1 UTP18 TRA2A KHK UBA1 CYTH4 GALNS PPFIA4 STMN1 VWA5A CORO7 RNFT1 ZBTB18
PELP1 PPAT GUSB STX11 CRLS1 SNAI1 GRN SNORA44 INTS6 VPS35 OSTM1 PIGQ MAX CNTD1 SNIP1 STARD7 SELPLG BCOR CTH MPC1 PGM2 UAP1L1 SNX18 SLC25A10 PITX3
IFI27L1 RFESD UQCRQ ENSA SEC23IP NCAPG2 PARD6B FAF1 POLR3GL CTSD CNKSR3 TLCD3A SLC75A1 SCARB2 PIGG HSD17B12 NUBPL LAMP1 PCNT TOMM20 PSMA4 PARP2 UROD SLC10A3 SPECC1L
MRPL43 PAICS ZNRD2 COMMD8 SLC25A33 NUP133 SMIM14 UBXN6 ERCC6L MAPKAPK3 MLST8 SERHL VPS33A IRAK1BP1 NSUN6 ERLIN1 FAHD2A SPIB FAHD1 VAPA IFT46 DDX39A BTC ALG8 GIMAP7
TULP4 ZFP82 USP36 MRPS30 FDX2 CLN5 MCCC1 DNM1 POLG2 UQCC1 TSR2 TMED10 MTHFR MIR5100 RPL34 RALGDS NIPAL1 GORASP1 BBS7 TDG MCFD2 TLR9 TMEM127 TTK ORAI2
DDX11 SPRYD4 ZDHHC1 COX6B1 ACOX1 SUMO2 R3HCC1L MIEN1 KCTD5 IGF2R NRAS CCNT1 ARMCX3 PNPLA7 NOL6 RPF2 GTF2F1 CD180 CDK20 CHMP3 THUMPD2 SERPINB2 WDR17 BRD2 SUB1
ECHDC3 ARHGAP25 CCDC9 ACAT1 SESN1 ZPBP NBAS KCTD11 TMEM115 TRMT112 STX4 FADS1 NUP155 MRPL45 SMAD7 PGPEP1 HSP90AA1 UBC ESPL1 GDI2 FAM50A RSL24D1 ZDHHC16 KAT6A TRMT61B
PLCG2 RCAN1 IGBP1 ANLN EXD1 TNFRSF1B MTREX UBR2 RAB5A MSTO1 SMAD2 TMEM185B HEXD PTDSS1 SARS2 NAA38 SWAP70 TNF ELF3 PPA1 COQ7 CREB3 BCL7C FBXO32 GPAA1
BCL7B ALDH2 DAZAP1 RENBP ABHD16A SWI5 DDX5 H4C9 ILK NUP54 TBL3 ALG1 VARS2 TCEAL8 SH3GL1 MMS19 CHCHD3 GCSH EXOSC5 LMLN ZC3H13 SLC35E3 HOXC4 PANX1 FN3K
CFDP1 MCRIP1 CDK7 POLR1G GNPDA1 TLN1 KDM4B SNORA61 USP3 GMPPB NEURL2 STAT2 IRAK3 EIF3A CLK4 DERL3 ARFGEF2 EFTUD2 SLC25A4 RPP38 SP2 SLC30A5 EXOC1 NPAT NFKBIL1
CHAF1A POGK PHC2 RPL37 RAB5B NR3C2 GNS EIF2A HDLBP METTL1 NT5C CHMP2A CDHR5 AKAP8 H3C3 MRPS18C PRELID3A ENDOV UTP23 ZNF318 BCL2L11 VPS41 EIF5A HERPUD2 ARMCX2
NAGK WDR59 WDSUB1 SUN2 MRPS9 HMBS SNHG10 AMPD2 SHC4 ZC3H3 DIABLO SMNDC1 BTBD7 MC1R SLC26A11 ARHGAP12 HCFC1R1 NDUFAF6 RBM4B RWDD2B GALT ANGPTL4 PRKCSH AFF4 XCR1
RTF2 SRSF11 TXNL1 VPS37B LETM2 TRUB2 MED28 RGCC FASTKD2 G6PC3 REXO2 PTPRS SNORD22 TMEM144 BTF3L4 METTL23 MBD1 BSG SLC25A40 STAT3 MAP4K1 ATG3 GPS2 GET3 RNFT2
TPP1 GTPBP2 RAB31 OLFM4 DUSP2 ENOPH1 HNRNPK GLB1 LRRC61 COA7 GTF3C5 LRRC58 ERCC6 SLC41A1 CISD3 MRRF CYBA DYNC1LI2 GLO1 GSTO1 SIDT2 RHEBL1 CSTB FBXO9 RALGAPA2
CCT6B ATF2 ATOSB LCORL SCRN3 ATP6V1D HMGCL MTCH1 ENTPD6 PIK3C3 PUS1 ANAPC7 TNRC6C ST6GALNAC3 SLC25A46 EMC8 TMEM25 DPH2 NRARP MFAP3L PHC3 CSTF2T RPL36 ORMDL3 RIOK2
BMI1 DNAAF10 TACO1 MAPRE2 TSR1 KBTBD8 AIMP2 DAPK3 ZC3H11A BRCA1 TBC1D20 RNF181 THADA MAPRE1 AP1S2 ZBP1 TMUB1 DCAF13 SERAC1 DYRK1B RARG AK8 TYW1 MLKL TAF7
PRPF3 CRY2 DCXR WDR43 INO80C CILK1 EIF1B UBAC1 LAMTOR4 TOM1L2 RCBTB1 FBXL5 CD22 H2BP2 ANAPC5 OSBPL1A PARP6 FAM53A DNAJB11 AHR LZTFL1 NAA40 MRM2 TCAM1P DSN1
SPAG7 SCYL1 GATB ATP6V1C1 SMC5 RRP9 PTGES2 CREB1 SRSF2 SNORA17A RPUSD4 TREX1 TSEN34 CNPY2 ARL8B JPX PARP11 ATP6V1E1 IRF1 MRPL4 SNW1 TXNDC9 NDC80 FMR1 KHSRP
ACAP3 TREML2 SDF4 VPS16 DCTN2 NUFIP1 ST3GAL1 B3GALT6 MYL12A RBM15B TMPRSS11D MLH3 SEC24A IRAK2 KLHL24 WDR35 ATP6V1H CBR4 CTNS RPLP1 ADCK1 RUNX1 TSPAN3 TMEM256 WSB1
NFX1 POLR2H SDR39U1 ALYREF HYAL2 PSME3IP1 UQCC5 GBA1 CD2 COMMD10 CFAP57 PGRMC2 SHPK FOXRED2 WARS2 NPEPPS ORC4 DRC3 SLC51A GPATCH4 TCEA2 SNAPC4 GOLGA2 MARCHF8 CD69
ATF1 CC2D1B SWSAP1 MLXIP DDX3X CAPN7 DNPEP DYNC1H1 LSS HS2ST1 CMC1 ULK3 FOXM1 STK17B GRAMD2B U2AF1L4 UBN1 SLC61A1 CENPS DNAJC8 PPP2CB POP7 MAGT1 PBK ATRAID
ATPAF2 LONP1 HNRNPA1 CACUL1 CHP1 ATM GUCY2GP ARHGAP45 MPV17 ANAPC11 RELB SAE1 SMC3 BCCIP MYBL2 ALKBH7 PRMT1 TEX10 KIF9 CEP57 CALR3 HNRNPH2 RANGRF HIF1A PDP2
USE1 GID4 HSD17B8 WDR81 ATP6V1F WDR77 ATP5MC1 OGDHL TANGO2 MTERF3 SCAF1 STUB1 TCEAL9 MED21 ZBTB2 PMS2 PYURF HAX1 MAP2K3 TNIP1 CXCL9 TMEM242 PRMT3 RABL6 KLHL27
RBBP4 NTHL1 PPRC1 SCAP ACY1 DHPS RRP1B RAB22A ZCRB1 MAFG WDR54 ADAM10 WDR4 RRP7A MNS1 ADK PKD1 DRG2 MDH1B FAM89B PANK3 TMPPE ZMYND8 NRBF2 APEX1
USP2 FBXO10 SIK3 NUMBL MPV17L2 CLTA ELP1 OAT MRPS5 HCLS1 UBP1 TRAPPC10 PLTP XTBD1 ODAD3 CLCN6 ODF2 DHX35 NME3 LDHA SEPHS2 SELENOF RNH1 TXNDC16 IFI30
YWHAB ACSL3 CWC25 LAMTOR5 PPIB INSIG1 PUSL1 TMEM169 ZBTB5 RPL37A SLC17A2 NRM PRKAR2B B9D1 OSBPL8 CNPY3 WDR82 NUP93 RNF11 GADD45G SOX8 MYO1F DNAJB6 RARA RTBDN
NCEH1 YAF2 BUD13 GABPB2 ITPRID2 UFSP1 AP1G1 DNAJB9 PEX1 TMC8 FBF1 TTC21A PPP1R11 RBM26 DPH1 FBXO25 NPRL2 VAMP1 LIPG SUMO3 OTUD3 ARAP1 YPEL2 TMEM126A HDGF
SKAP2 EPN2 SHLD2 SLC46A1 WDR5 SLC31A2 ATF6B VGF MFSD2A PKMYT1 MAEA HMOX1 PNPO PHF13 TMEM14C RAB17 SNX2 MRPL52 APOLD1 NSMCE2 PIM3 VPS26A VPS11 SNORD35A TOB2
UBAP2L STK4 TMEM140 TARS1 ALDH3A2 RPL31 CYB561D2 NAGPA HSDL1 ZBTB25 SNRNP25 TRIM25 TRIM40 VPS18 NEU1 MINK1 FBXL3 TMC6 IER5 PRAME RUNX3 EPN1 DOLK FOXP4 LIPE
NCOA4 CTSS EIF4G1 TTLL11 PSMD9 CDK11B WWP1 APLP2 ANAPC13 HS1BP3 SNORA26 NOXA1 NME6 CHPT1 DHX29 CHST12 XYLB SEC62 PBXIP1 PRNP CCR5 UBE2I SNORD12 CDK5RAP3 ENTPD4
FUBP3 RMND1 GLA PECR GGA2 ATP6V1G1 GNB2 ABCB8 MRM1 ARMCX4 FBLIM1 CCNH PEX2 LY96 ZBTB40 MAP1LC3B VEGFB HIGD2A TMEM258 BOLA1 RNF115 PHOSPHO1 SOHLH1 SP3 CCDC61
PPP3R1 STAMBPL1 PPT1 NUDT1 ANTKMT ADAP1 BLOC1S6 ELL SEMA3B MTMR12 MRGPRE NDUFAF2 TBC1D13 KLHL6 RRAS TYMS GAPDH YBX1 PCGF6 PEX10 RPL19
